MSRB3
Homo sapiens, miEAA, NPInter mature

microRNAs (8):
- hsa-miR-18b-3p
- hsa-miR-4327
- hsa-miR-885-3p
- hsa-miR-136-3p
- hsa-miR-577
- hsa-miR-591
- hsa-miR-100-3p
- hsa-miR-224-3p
